Gene set: PMC7896717 F3
Species: Homo sapiens
Database: Enrichr library PFOCR Pathways 2023
Study: PMC7896717
Set type: genes read from a pathway figure of a published paper
Resource: https://pfocr.wikipathways.org/

Genes (9):
CAT, NOX3, KLF2, PRKCE, PLCB3, PRKCZ, GPAM, ATF2, DGKE
